Organism: Xenopus tropicalis
Source: Alliance of Genome Resources disease annotations
Evidence codes: IEA electronic annotation

Associated genes (1):
- clcnka (chloride channel protein ClC-Ka): implicated via orthology, IEA based on CLCNKA (Hsa), CLCNKB (Hsa)

Disease: Bartter disease type 4b
A Bartter disease that has material basis in simultaneous mutation in both the CLCNKA and CLCNKB genes.
Identifier: DOID:0110146
Synonyms: BARTS4B; Bartter Syndrome, Infantile, with Sensorineural Deafness; Bartter Syndrome, Type 4B; Bartter syndrome, type 4b, digenic; BARTTER SYNDROME, TYPE 4B, NEONATAL, WITH SENSORINEURAL DEAFNESS; BARTTER SYNDROME, TYPE 4B, WITH SENSORINEURAL DEAFNESS
Parent terms: is a sensorineural hearing loss; is a Bartter disease
